# autosomal dominant nocturnal frontal lobe epilepsy 3

Organism: Homo sapiens
Source: Rat Genome Database disease ontology annotations
Evidence codes: EXP inferred from experiment; IAGP association of genotype and phenotype; ISS sequence or structural similarity

An autosomal dominant nocturnal frontal lobe epilepsy that has material basis in heterozygous mutation in the CHRNB2 gene on chromosome 1q21.

Genes annotated directly (1):
- CHRNB2 (cholinergic receptor nicotinic beta 2 subunit): EXP from CTD; IAGP from ClinVar; IAGP from OMIM; 8 more

Identifier: DOID:0060684
Synonyms: ENFL3; EPILEPSY, NOCTURNAL FRONTAL LOBE, TYPE 3; nocturnal frontal lobe epilepsy 3
Parent terms: is a autosomal dominant nocturnal frontal lobe epilepsy
